Organism: Mus musculus
Source: Gene Ontology annotations
Aspect: biological process
Evidence codes: IDA direct assay; IEA electronic annotation; IMP mutant phenotype

Genes annotated directly (6):
- S100b (S100 protein, beta polypeptide, neural): involved in, IDA PMID:31043739
- Nrp1 (neuropilin 1): involved in, IMP PMID:22790009; IEA
- Clstn3 (calsyntenin 3): involved in, IDA PMID:31043739
- Nrp2 (neuropilin 2): involved in, IMP PMID:22790009; IEA
- Sema3a (sema domain, immunoglobulin domain (Ig), short basic domain, secreted, (semaphorin) 3A): involved in, IMP PMID:22790009
- Sema3f (sema domain, immunoglobulin domain (Ig), short basic domain, secreted, (semaphorin) 3F): involved in, IMP PMID:22790009

GO term: sympathetic neuron projection extension
Long distance growth of a single sympathetic neuron projection involved in cellular development. A neuron projection is a prolongation or process extending from a nerve cell, e.g. an axon or dendrite.
Identifier: GO:0097490
Synonyms: sympathetic neuron process extension; sympathetic neuron protrusion extension; sympathetic neuronal cell projection extension
Parent terms: is a neuron projection extension
